# dimethylallyl diphosphate biosynthetic process

Organism: Schizosaccharomyces pombe
Source: Gene Ontology annotations
Aspect: biological process
Evidence codes: IC inferred by curator; IEA electronic annotation

The chemical reactions and pathways resulting in the formation of dimethylallyl diphosphate.

Genes annotated directly (1):
- idi1 (isopentenyl-diphosphate delta-isomerase Idi1): involved in, IC; IEA

Identifier: GO:0050992
Synonyms: dimethylallyl diphosphate anabolism; dimethylallyl diphosphate biosynthesis; dimethylallyl diphosphate formation; dimethylallyl diphosphate synthesis; dimethylallyl pyrophosphate biosynthesis; dimethylallyl pyrophosphate biosynthetic process
Parent terms: is a phospholipid biosynthetic process; is a dimethylallyl diphosphate metabolic process
